Organism: Homo sapiens
Source: Enrichr
Each entry lists protein targets of a drug or compound.

KW2449: MLCK, FLT3, MAP3K19, ABL1, STK17A, STK17B, BMP2K
AC220: CSF1R, RET, KIT, FLT3, PGFRB
Linifanib: CSF1R, KIT, FLT3, PGFRA, PGFRB, VGFR2, MUSK, VGFR1
PI103: PIK3CB, PIK3CA, PIK3C2B
Taselisib: PIK3CB, PIK3CA, PIK3CD, PIK3C3, PIK3C2B, PIK3CG, RPS6KA6
QL-XII-47: PLK4, SBK1, CSNK2A1, PIK3CA, TNK1, BTK, ABL1, BMX
Alvocidib: CDK9, CILK1, CDKL5, CDK4
Ki20227: CSF1R, EPHB6, KIT, PGFRA, PGFRB, MP2K5
ZSTK474: PLK1, PIK3CB, PIK3CA, PIK3CD, BRAF, PIK3C2B, PIK3CG
GSK1838705A: INSR, LTK, FER, INSRR, IGF1R, ALK
Motesanib: CSF1R, MAP3K20, KIT, FLT4, PGFRA, PGFRB
Pazopanib: CSF1R, KIT, PGFRA, PGFRB
Tofacitinib: JAK3, TYK2, JAK1, JAK2
Crizotinib: EPHB6, AXL, MET, ABL1, ROS1, MERTK, ALK
Fedratinib: GAK, FLT3, STK16, DAPK3, JAK2
Ruxolitinib: JAK3, TYK2, JAK1, JAK2
Pictilisib: CLK2, PIK3CB, PIK3CA, PGFRA, PIK3CD, PIK3C2G, PIK3C2B, PIK3CG
Nilotinib: DDR1, ABL1
Vandetanib: RIPK2, ABL1, EGFR
Lapatinib: ERBB2, EGFR
Afatinib: ERBB4, ERBB2, EGFR
Doramapimod: DDR1, MK09, MK14, TIE1, MK11, MK12
Imatinib: DDR1, ABL2, ABL1
Erlotinib: GAK, EGFR
Gefitinib: EGFR
PKC412: KIT, FLT3, TBK1, PKN1, EGFR
Tozasertib: PLK4, RET, FLT3, ABL2, AURKA, ABL1, AURKC, AURKB
Dovitinib: MLCK, KIT, FLT3, PGFRB, MINK1
Masitinib: CSF1R, DDR1, KIT, PGFRB, ABL1

Collection: HMS LINCS KinomeScan
